NCVADR RES (part 1 of 2)
Homo sapiens, Harmonizome dataset BioGPS Cell Line Gene Expression Profiles

Set type: cell line
Association: gene-cell line associations by differential expression of gene across cell lines
Measurement: gene expression by microarray

High expression (807):
ZNF250, LINC00472, SLC25A23, RFPL1S, RGS9, PRSS21, HDAC5, CYTH3, PTGER1, MAGEL2, CATSPERZ, HSPB2, FGFBP1, KANSL3, CCR10, DENND2A, CDKAL1, TACR2, SNX16, ABCB1, THOC6, TRIM58, SEMA3D, HSD17B1, HBQ1,
TCEAL2, SLC17A5, PSG9, TMEM121, TCP11, GJC1, GLYR1, SIM1, PTPN4, ANKFY1, LRRC8E, APAF1, SEC14L1, PPME1, SEPTIN10, TOX4, MNAT1, UBE2W, GALT, TSLIG2, EXT1, TAP2, RPL13, TASOR, SHARPIN,
HCFC1R1, GATC, PTK2, CPSF1, RXRB, SLC25A3, PLCB4, CFAP74, HMGA1, HNRNPF, FBXO34, DDX1, ILRUN, YY1, SIK3, EXOC5, NELFE, SAV1, INTS6, PAFAH1B1, OTUD4, SCN8A, OSGEP, GGA3, PCK2,
MAEA, CALCOCO1, ABHD17B, TMEM185B, ETS1, RTEL1, TH, NEFH, KISS1, DRC11, ZNF276, IQSEC3, HSF2BP, NYNRIN, GALC, FAM90A1, TANC2, KCND1, CHRNB1, LINC03124, MSLN, RIMS2, LAMC3, TNNT2, CDA,
EPB41L5, SCYL2, EPHB1, ZNF37BP, CSPP1, LARP4B, BRAF, FBXL6, MTFR1, EHMT2, ZNF16, KTN1, PABPC1, ECI1, SDS, RIPK1, GDI2, CRK, EIF5B, PDE1B, SOWAHC, INPP5K, PLVAP, PWP1, GPX3,
UBXN4, PIGQ, MORC2, UBE2G1, DOT1L, RNGTT, INPP4B, MPRIP, LYRM4, EGLN1, NOSIP, CCDC93, OXA1L, CLINT1, IL18, PIP5K1A, GALK1, ASXL1, SPSB3, PTPN21, FOXB1, MGAT2, JARID2, ZNF354A, EHMT1,
GTF2F1, ACTN1, GRAMD2B, DENND3, REC8, NKX2-8, CAND2, CACNA1A, ANKRD6, RASIP1, SYCP1, LPAR3, KCNJ4, ACTC1, PCSK1N, ELAVL2, KPNA5, PAX8, SNAP91, IL36R, CBL, RWDD2A, ZKSCAN8, XDH, BAG4,
CLDN16, INHBE, STAG3, SLCO4C1, BAIAP3, PHF1, RANBP9, DEFB4A, CSNK2A2, CDC42EP4, NRGN, COX6A2, SLC35A3, LMF1, MBIP, GMPR2, ZNF33B, PALS2, UBE2J1, SPTLC2, TBC1D31, RIC8B, RASL11B, RBMS2, SEMA3E,
TRIO, MAP4K5, TGM2, SSR3, DGAT1, PRCP, ITCH, MDN1, GDF11, DLX4, ASL, WNK1, SSR1, TRIM27, DLST, EMSY, ARFGEF1, CDC37, ORC4, THAP1, MTO1, JAG2, PDE6A, GSPT1, GSK3B,
GTF2H4, FZD2, EXOC2, CHD8, NCK1, FOXD2, TRNAU1AP, CBS, RGL2, KHSRP, DESI2, SMIM8, RASGRF1, GLI2, PALS1, OR10J1, FERMT2, TESMIN, MRPL52, ACVR2A, TRIM37, YWHAE, TSPYL5, ITGB8, CSDC2,
RAB3B, SLITRK5, PTPRB, CENPT, NMNAT2, PSG6, GPR162, HSD17B14, TNF, ZFPM2, SLC25A21, KCTD14, SERPINB7, SIX1, YBX2, NLK, GABRG3, NID2, CDIP1, SNX6, OSR2, QTRT1, EEF1D, ZYX, SLC35A1,
RIPOR1, PBX3, EHD1, SPOP, DNASE1L2, CYB5R4, PTPN9, HSF1, ARID4A, RHOBTB3, THEM6, CLIC4, RAD21, SCNN1D, AHDC1, UQCC1, TMX1, SPINK2, HEATR6, FOXD3, OR1G1, QTMAN, C12orf43, RPL36AL, MPI,
CCDC90B, FTCD, PABPC3, CDKN2A, ATF7IP, ATP4A, CLCNKB, KPNA1, LYPLA1, CDV3, MTMR3, SLC2A6, NCBP3, TRAPPC9, ATP6V1C1, RPP25, TRAM1, AMOTL2, ARRB2, HSPA4L, NAA40, RTRAF, SPCS3, INPP4A, ABCC5,
CYTH2, N4BP1, LRRC3, ADIPOR2, DMAC2L, PXN, POM121L2, DRICH1, S1PR5, SNHG14, RDX, TRIP10, FOXG1, LPL, WDR25, S1PR1, OPLAH, CLIP3, BGN, SUSD4, DLK2, ANO2, THBS3, SLC22A17, ME3,
NKX2-1, ELOVL2, SPINK5, IL11RA, TRHDE, CAMTA2, ATP10A, PTGDS, PDLIM3, MTAP, FHL2, ARHGAP10, ENY2, SSTR3, RBM4B, PFKP, PBX2, RBM7, RCOR1, EGFL7, PCNX1, DEK, RAB3GAP1, SHMT1, YIPF6,
FOXJ3, STX11, BEX1, FOXN1, RPS6KB1, KMT2A, SNAPC1, KIR2DS3, ZNF668, ULBP1, CDYL, MED17, NOS3, MAPK1IP1L, CHMP1A, CLEC16A, EIF3E, NEDD8, DNMT3A, DIAPH3, PGP, MRS2, ARCN1, PTPRM, PNRC1,
FSHB, ASAP1, RALGDS, MAP2K2, ATP2A1, GP9, HTRA2, SNX15, AP1G2, LAPTM4B, ASAP1-IT1, MAPK14, CCIN, OXTR, SGSM2, PICALM, PATZ1, SLC29A2, E4F1, F12, RXRA, MRPL15, FHIT, FBN2, FBLN2,
ABCB8, STXBP6, HEYL, NFAT5, NDN, PSG3, SLC67A2, POLM, METTL16, SLC25A40, NPRL3, RPL8, ADAMTSL4, ADGRL2, NUDT6, DNAAF11, ALPP, INHA, TOGARAM1, SMAD3, ADARB1, CGREF1, ADK, SLC7A4, PEX2,
REXO2, PNMA8A, MRPS28, CERT1, PLEKHH3, OPN1SW, SLC37A4, TUBB6, MKRN2, PARP2, SHMT2, GINS4, NAPG, POLR3B, KLHDC8A, AFF4, ARHGEF18, NME4, ZFR2, APBB2, CSNK2A1, IFT46, UBAP2, SPAG11A, KCNH4,
ACSF2, NFKBIA, DERL1, LYZL6, KCNC3, MIS18BP1, EIF3H, ITGB4, ZNF821, ICAM5, DNM2, GRN, SMYD3, KRT2, MT1H, NUDT21, MEN1, ATP6V0A4, PYCR3, RING1, OSBPL11, TP53BP2, SP1, PDLIM7, PIK3CB,
TTC23, METTL17, PUF60, FSD1, CDC34, PI4K2A, PITX3, MMP19, RPS10, MYO16, GPR137, ARHGAP35, TERF1, MTHFD1, HINFP, DYSF, PITPNA, EEF1A1, ZNF430, PPP2R5E, TEAD4, SMG1, PLAC8, ZNRD2, HS6ST1,
VAV1, RYR1, ZNF702P, HLA-DQB1, IL6, MAP2K7, MAP4K2, CLIC2, GABRB3, ABCA3, TNNC1, DYNC2H1, PRRC2A, TAF6L, GCNT2, TBC1D12, H1-3, ANG, DHX8, TBC1D22B, BCKDHB, ALOX12B, PRMT5, NPEPPS, UXS1,
CNOT8, TACR3, ADORA3, POU4F3, LITAF, UCP2, PHF3, CTDSP2, BRD3OS, PSMA6, SNAPC3, P2RX4, TRIP11, PSME1, PPP1R10, ATG14, TMPO, MTDH, TBL3, POU4F1, FADS3, CEP57, CAPN5, KATNB1, DNAJC6,
ERCC3, MARS1, GPR173, ERN1, PSAT1, CHORDC1, PRKCE, SCCPDH, NUAK1, SALL2, ARHGEF28, PNKP, DAPK1, UGCG, RABGGTA, RB1CC1, TOB2, PSMD9, PTPN11, EXD2, EAPP, CCNB1IP1, LRCH1, MYL7, NCOA2,
MACROD1, BAG6, GPATCH2L, PCLO, SYNCRIP, GGT5, SLC7A6, H4C4, CYC1, FLJ22184, FKBP3, GPER1, HAGH, IRX4, SYCP2, SYNGR3, RABAC1, BRSK2, RAB23, PAX9, RAB15, ETNK2, PTP4A3, ZC3H3, PDPR,
PDK2, PSG2, ITM2A, NT5DC3, CLIC3, LHPP, GABRA5, GDAP1, GPR39, OCEL1, ZFHX3, ST3GAL2, GPR176, ERCC4, ROBO3, PAFAH1B2, FOLR1, FRS2, ATXN2, RNF41, CSNK2B, DSC3, CLEC1B, RBMS1, USP25,
TINF2, NEU2, BMS1, FOXD1, CARHSP1, CTLA4, CNNM3, HEATR3, CLPS, RBM19, SAMD4A, H3C3, STXBP2, MRM3, DUSP3, BBX, FGFR4, USO1, ANPEP, PAPSS1, EIF4EBP1, CDC73, LMCD1, CXCR1, PRL,
IL18R1, GRIK4, ADAMTSL3, DXO, BDNF, ORMDL2, F2, SEMA7A, DOCK3, TAB1, CLDN1, HLA-B, MICB, MED25, CFB, A4GNT, NDRG2, SERPINF2, PDE6G, EEF1A2, HOXB13, DSP, AP1AR, E2F5, UBXN7,
MUS81, HOXC10, RNF139, CDC42EP2, CAMKK2, ZDHHC18, ARHGEF12, APEX1, MAX, SLC5A3, MED18, HOXA1, ZNF7, ZNF22, MAPT, MCAM, PAK1, TMEM260, COPS5, KCNMB1, MT1G, ADGRG3, SIGLEC1, NT5C2, RBL2,
ING4, DGKA, TNXB, PPP1CC, PALM, MOCS3, RNASE4, KRT34, GPC3, HOXD1, SERPING1, CAVIN2, SMPDL3B, LOC283683, AJAP1, KLK1, GNAL, AMDHD2, MT1M, OTULINL, DNAJB5, RHBG, VARS1, PTPRD, CHRDL1,
DNAJB6, CAAP1, ANKRD36B, PSMB5, NSFL1C, EIF2S1, CAMK2G, TXNDC9, GCKR, EIF3G, NEO1, WDR13, SLC17A9, ELOVL4, MED6, LZTS3, SPTBN5, BCAT1, YIF1B, ADAM11, NR2F2, CAMK1D, LYRM2, MRPL28, YIPF2,
MLLT1, GOLGA6A, GFOD1, GRB2, NRTN, PCNX4, TONSL, INSIG2, PISD, MGLL, RANBP2, CTH, CASP8AP2, ACTR10, RAB5B, PHC1, OR2C1, LOC100130741, SEC23A, TMEM243, HSPA1L, MT1HL1, IL27RA, BTN3A3, AARS1,
TSC2, CTAGE9, YPEL1, DPF1, QPRT, SPAG11B, MZT2A

Low expression (2802):
LRP2BP, KIR3DL1, IL10RA, CD5, ELAC1, CDK6, CDK5R2, PLA2G10, ZNF614, NOL4, ZNF221, CMC2, PRDM5, SCARA3, INPP5D, CLDN18, LAMTOR5, AHSP, CTIF, BUD31, ITFG2, SKAP1, ZNF189, FAM186A, SLC46A3,
RCAN3, SEM1, IVL, ZNF480, TEX28, ORC5, HSD11B1, MUC2, CCN4, ATP5MF, CACNG1, ART4, NR4A3, FCER1G, CRYL1, ZSCAN5A, NT5M, KCNN1, SPAM1, PSMD7, HLA-DOB, CA5B, NOL10, SERGEF, EFHC2,
CFH, COPS6, FAM120A, OR5I1, GEMIN8, PCDHB8, SPOCK2, CCL22, PMS2P1, TATDN2, GUCA2B, ZNF223, MAGEA10, RHD, RNF125, NAA38, SLC47A1, RBM28, TPSAB1, TRAPPC6A, CACNG2, PARD6A, POMP, SLC2A4, FMO4,
FASTKD2, AGO1, UCP1, ARSB, TNFRSF10C, ABCC9, MROH7, ONECUT2, MAGEC2, ARHGAP24, ZIC3, MSRA, KLRK1, RGS5, TNFSF11, HGFAC, SPTLC1, NIT2, IFT88, IRAK4, TRIM62, FOXI1, EEF1AKMT2, TAS2R4, PRO2964,
FGF1, PSD, LPGAT1, SEC23IP, EDDM3B, NENF, LOC81691, BUB3, SPATA6, DENND1A, CTSG, CCN5, RBBP9, PTCD1, HGD, CBLB, DRP2, IL13, PDE3A, RCBTB2, MRPS18C, LBP, PAFAH2, PHF2, DZANK1,
LY6H, ASTN2, LDB2, PSMC2, FCGR1BP, SGK2, MGAT3, KCNC4, MAPK4, NFASC, ATP9B, HGC6.3, CPB2, BBIP1, TMEM144, TMEM80, PMS2P5, MAGI2, THPO, SESN1, HOXA11, CST7, PRKRIP1, SSUH2, CIDEB,
LPCAT1, SNED1, TRIM45, PDCD10, KLHL27, TRIM36, SPINT1, GRIK3, CHRND, ASB1, VSIG4, ACOT11, HTR4, CD300A, SLC38A10, EPM2A, CCR4, SOX5, AGA, NHLRC2, MTERF1, ARB2A, URB1, RHBDL1, NSMAF,
AFF2, SELL, SRPK2, PIN4, BTBD2, HNF4A, SPTA1, HSPA6, TYW2, UFM1, RNASEH1, ACTR8, IL25, LARGE1, MFAP4, SOSTDC1, FARP2, CH25H, CYSLTR1, FHIP2B, ABCG2, RWDD2B, EMILIN2, ENTPD1, ATP1B2,
CACNA1S, TBL1Y, E2F2, KLK2, SPRR1B, PKD2L1, LALBA, SOX11, GPR35, TLE6, SETMAR, CAMKMT, CEACAM5, POLR2J2, SLC34A1, MEGF9, BEND5, BRCA1, IMPDH1, TUBB7P, LILRA5, CHI3L1, MOSPD2, GK2, SCNN1B,
SLCO1A2, RIPPLY3, SFRP1, UBB, PDGFRA, SEC61B, NOD1, SAP18, RBM23, ZNF75D, SLC2A8, PPP4R3B, TRPM1, USP27X, TGM3, OAS1, TDRKH, VGLL1, VWA8, TAS2R14, ZKSCAN5, TMPRSS11D, LDAH, CACNA1G, TRIM3,
POT1, WDR5B, SULT1B1, SLC35E2A, SMPD1, B2M, NDUFB3, PCDHA2, KSR1, CRADD, PRSS22, NADSYN1, SLC24A2, F2RL2, ACAA1, CBLL1, GZMM, TBXT, TMEM35A, IL13RA2, METTL13, ADAMTS6, CHPF, TMEM9B, CSH2,
KARS1, TMPRSS2, ERP44, CPT2, GHRH, DNAJC2, NYX, GAN, ITIH2, PGAP2, SSTR1, TDO2, OTUD7B, PCYT2, RPA4, RS1, SHOC2, HSD17B3, MAPK11, F8, FBXW7, GABRR1, TLR3, SIX6, IFNB1,
KRTAP2-4, THRA, TMPRSS4, NARF, ITPKB, ARPC1A, IRX5, PMS2P2, TRANK1, MTM1, CSF2RB, GPR87, ZNF557, RYR2, KIAA0319, NCR1, ITGBL1, RNASE2, CARF, FAM30A, CLCC1, KIAA0040, PRRX1, FAM149A, KRTAP9-9,
FRZB, DNASE2B, TENM4, GRP, ARHGAP28, SPATA31F2P, CDKN2A-AS1, TTPA, NOX3, KLHL4, KCNA2, CDCP1, ZNF175, LSM5, TYRP1, KIF13B, KCNJ6, AMACR, RPE, NF2, CNTN5, MCOLN3, CHRNB3, ZFY, KLF15,
PPIEL, CACNA2D3, SLC12A3, INSM1, PPP1R2C, ITGB6, DPM3, B3GALT5, RAPSN, DPEP3, TM4SF5, PALB2, NOL8, MUC3B, LINC00339, CELA2B, PROM1, ZNF394, FGF9, ZNF235, BMP3, TBX10, MARCHF2, ASIC2, GAS8-AS1,
SIDT1, ABCC3, MADCAM1, ID2, PRKG2, DUS4L, CDKL5, NCOA1, FPGT, SEMA4F, TOMM70, DNMT3L, STAP1, HDC, MOSPD3, TERF2IP, OBSCN, BIN2, PIAS2, DLEC1, RIC3, L3MBTL1, PDZD8, ZNF112, TEX14,
TRIL, KEL, ZNF224, TRMO, CD1D, POLR2J, EPCIP, ATP1A2, RPL24, LAMB4, ZNF688, CACNA1C, PYCARD, KLK6, DNAJA4, DUX4L8, ALOX5, LRRC36, TTLL3, ZNF408, SPANXC, TRAPPC2, EBLN2, CT55, GABARAPL2,
F7, PCNP, CYBC1, TGM4, SLC18A3, CDH17, SLC10A1, MLNR, PAIP1, CHRM5, SLA, TNFAIP6, KCNJ3, SLCO1B1, CCR5, NR5A2, TTLL1, LRRC17, HOXD11, DOP1B, ZNF222, SLC22A2, LOC644450, LPO, ACAA2,
SRF, MR1, SND1-IT1, PYY, ADGRL3, CRABP1, GTF3A, TAGLN3, TMEM254, TBR1, STMN2, C4BPA, ACSM5, PAAF1, CTSO, GRM7, MAGOH2P, KCNE2, RIF1, GNLY, INVS, TOX, IGHD, ANOS1, TLK1,
TRDMT1, RAB27B, C6, GNAT1, BTBD8, DUX1, H3C2, CLC, JAK3, MAF, CLEC5A, MAPKAPK2, EPX, JPH3, PLXNA2, DHRS9, GRIA3, MAN1C1, NLRP1, PRAMEF10, RNASET2, ADGRF5, SH3BGR, RPL28, TNNI3K,
KRT37, PPFIBP2, HPS4, TMA7, GCK, BDKRB2, TTC39A, SLC25A4, SPRYD7, CNGA3, TIMP4, SH2D1A, MIOS, LOC79999, PEG3, RASL12, IL23A, KRT14, PRKACG, GUCA1A, ANXA13, MYOD1, TEP1, CPT1A, ODF2,
WDR11, ITGA8, LMO7, LCP1, VASH2, TPSG1, FXYD7, MYO15A, RB1, TKTL1, IGLV6-57, ZNF280A, DCTN6, NAV3, SOX10, CDKL3, CA6, GH1, ATP2B2, PMPCB, CD14, LMTK2, PCDHGB6, BICRAL, COL9A1,
ADAMTS7, TIMM50, BRS3, GRM3, PRTN3, GIP, LRRC37BP1, FMNL1, CD37, IGKV4-1, CRYBA4, STMN4, SYN2, TMEM164, ZBTB7A, CCT8L2, KCNH1, PLEKHA8P1, PPP4R2, GPR18, LOC257152, NPL, CSH1, PAX2, GRM1,
ETV3, PRKN, ID2B, DGKI, CD244, CXCL10, ELAPOR1, RPS20, CDHR2, KLHL2, CRP, HMGCS2, CCRL2, ZNF780B, CADPS, FCGR1A, ATRNL1, PDHA2, ERCC5, DDX49, PKNOX2, NDUFA5, MRPL24, VCX2, MTMR9,
CBLIF, OSGIN1, SCT, ADIRF, LRP5L, ID3, XRCC4, LOC100506469, F13A1, PLAC4, GRIN2B, PEX11B, VPS37A, FAM3C, LAMA2, CHRNA9, TYW1, EEA1, EGR3, LDHAL6B, MASP1, APOC4, RPS6KC1, ELK4, OR7C1,
TMPRSS11E, IL10RB, HTR5A, GNRH2, HPSE2, SYNDIG1, AOPEP, MFSD6, ANKRD7, HTR1B, TLX1, ARHGEF38, SLC25A20, TRPA1, GRK3, EPHA4, CBLC, CACNA1D, SORBS2, TFCP2, DLD, SYT11, MFAP3L, SLC24A3, RAP2B,
ATXN7L1, PCNX2, MAFG, MAP7, TECTA, GRIP1, CD84, H2BC4, GLUL, WSCD1, PPP1R3C, NEFM, HAND1, TRIM52, ARL5A, STAMBP, LOC284244, MED7, METTL2B, NSUN3, FMO2, KIR2DL5A, PADI3, IL36A, L1TD1,
CNTN1, CXCR6, UPB1, HOXA7, SLC22A6, DNAI2, SIGLEC9, DEFA6, DCUN1D2, WRNIP1, FCN2, SSX3, FLI1, SPINT3, ZNF506, SUGP2, BABAM2, DNPEP, LANCL1, ACSL6, RINT1, ACVRL1, MYL3, CTPS2, SLC6A16,
COLEC11, SBSPON, CRX, AIM2, ST8SIA4, SPATA6L, CLDN10, CD4, RPH3A, PCDHB6, ADAM29, RET, ZNF350, COPG2IT1, KCNJ9, BAALC, SPTB, SLC13A3, PEX5L, MSMB, ZNF35, REX1BD, IGHV5-78, ATMIN, ORM1,
KRT35, BRCA2, ELP3, WNT2, ODAD2, SFTPD, KRT1, SLC16A6, ENGASE, CSGALNACT1, ZNF385D, NSUN6, SCN1A, MPP3, CHMP6, IGKV1D-8, DKK4, DTX2P1-UPK3BP1-PMS2P11, STMN3, GP5, SLC18A2, SMARCE1, TSEN34, ANKRD40CL, GZMA,
SPRR2B, MAST2, RNF6, GRIN2A, EP400, CACNG3, SLC5A7, HERC2P3, KCNB2, KBTBD4, OR2F1, KERA, BCAP29, STXBP5L, SOX1, MXD3, SEC14L3, TMEM140, CACNB2, PRKCB, SHOX, OR2J2, CDH10, HCRTR2, TUBGCP3,
NSL1, LILRB5, ZNF343, HNRNPH1, CLCN4, TM9SF2, GIN1, NOX1, TDRD3, MYH15, HOXC11, CD8A, FAM204A, FABP4, COL4A6, TTYH1, FABP6, YRDC, FUT1, ZNF778, CCL13, UTS2, ARHGDIG, ABCG5, FGF3,
TNFRSF25, BAIAP2L2, STAT5B, VCAM1, CDH12, OPRL1, CLSTN2, SYK, TNN, TGFBR1, CKMT2, CFP, NCBP1, REG1A, EMILIN1, CYP2E1, TBCD, ITIH1, VAX2, GOLIM4, EMX2, COMMD3, ADAMTSL2, CLUL1, LAP3,
OR1F2P, KCNS3, CREB5, HSBP1, PAGE4, MECP2, THBS4, STAB2, INSL3, CHRNA10, ISLR, KIF25-AS1, ADAMTS8, LIFR, H2BC17, ADIPOQ, CAMK2A, PCDHB11, COX6B1, ZC3H15, CPS1, CDC16, GOLGA1, TFEB, MGP,
A1CF, FCGR2B, NUDT7, IGLV1-40, PDZK1, RAD52, CMC4, S100A14, GSN-AS1, GABRE, RNF17, TMSB4Y, MAP3K19, LANCL2, B3GNT4, LINS1, SEPTIN4, LEP, HOXC13, ENOX2, GPR37L1, SPICE1, LDB3, CD36, BMP6,
ADAMDEC1, CSF3, PRAMEF11, UGT2B28, PDCD6, SYT5, FGF7, GABRB1, PPARGC1A, TUBAL3, NHLH2, SHLD2, ZNF107, OR12D2, SCEL, PLA2G3, RPS6KA6, NKX2-2, RIMS1, PAEP, ASCC3, RGS11, COL4A4, SLC12A5, MAB21L1,
SLC7A2, SLC6A1, COL8A1, NME5, ITIH5, BTNL2, SNRPB2, SPIN2A, TLE3, LBX1, GRM5, APOBEC2, SCN9A, ELN, TBC1D29P, FMO6P, C8orf44, SLC19A4P, TEX15, DTNA, ARF5, DGKQ, C10orf88, TENT5C, VPS39,
ENPEP, ST3GAL6, MYH2, CCL24, ZNF133, ATXN8OS, TPTE, ATP8B4, RPL3L, AFP, S100B, MAP3K13, BMP8B, MGAM, HAS2, WDR59, ZNF767P, HCLS1, MTMR6, ADRA1D, H3C7, SYN3, COL5A3, HNF4G, ADH7,
COQ3, DSC1, AFDN-DT, RSAD2, BRINP2, CADM4, FOXN2, CCND2, MB, MGAT5, H3C1, CRTAM, MUSK, UGT2B17, LUZP2, PIGA, GKN1, PCSK2, NDUFS1, TBX19, SERPINI2, SPON2, ASPN, ARHGEF10L, ZNF337,
BMI1, HFE, TNNI1, ACADSB, GCC1, MAGEA4, APCS, GJB1, TMEM156, TDRD1, OR7A10, CALCB, DRD1, CX3CL1, ARL15, CDH6, IL20RA, DEFB126, NR0B2, MYL1, LMOD1, TSR2, KRIT1, ART1, SLC35E3
